# PMC1751079__F1

Organism: Homo sapiens
Source: Harmonizome dataset PFOCR Pathway Figure Associations 2024
Set type: pathway
Association: protein-pathway associations extracted from figures in published literature
Measurement: association by literature curation

Inhibitory signals of the Toll-like receptor (TLR)4-induced MyD88-dependent signaling pathway (Pathway Figure Optical Character Recognition, )

Genes (15):
TLR4, MYD88, TRAF6, IRAK4, TOLLIP, DOK1, TRAF4, SOCS3, RAN, TNF, CD14, IRAK1, SP1, SIGIRR, IRAK2

Study: PMC1751079
Link: https://pfocr.wikipathways.org/figures/PMC1751079__F1.html
